Organism: Danio rerio
Source: FishEnrichr library Phenotype GeneRIF Predicted zscore
Set type: genes predicted for the term from their co-expression with genes already linked to it

Genes (83):
actl6a, acvr1l, alcamb, amotl2a, appb, arf1, cart4, ccdc136b, cdh2, cers2b, clstn1, cntn1b, crk, ctcf, ctnnb1, dld, duox, e2f7, eftud2, elavl1a, epha4a, erbb3a, etv4, etv5b, ewsr1a,
fam53b, fgf3, fgfr1a, foxa3, fus, gja5b, gna12a, gsc, gspt1l, has2, igf2bp1, kif1b, lama1, lamb1a, lfng, lft1, lgals2a, lpp, mbpa, mib1, mttp, ndrg4, nucleolin, olig2, onecutl,
prkar1aa, ptch2, qkia, rab11a, rad21a, rbmx, s100b, sall4, six6b, slc1a2b, smarca4a, smo, snap25a, sox10, sox11b, sox2, sox9a, sptan1, stm, tardbp, tbx16, tbxta, tdgf1, tnr, top2b,
vangl2, vat1, vegfc, wnt11, ybx1, zeb1b, zeb2a, zfpm1

Set: cell-cell junction maintenance
